nr3c1
Homo sapiens, Harmonizome dataset GeneRIF Biological Term Annotations

nuclear receptor subfamily 3, group C, member 1 (glucocorticoid receptor). This gene encodes glucocorticoid receptor, which can function both as a transcription factor that binds to glucocorticoid response elements in the promoters of glucocorticoid responsive genes to activate their transcription, and as a regulator of other transcription factors. This receptor is typically found in the cytoplasm, but upon ligand binding, is transported into the nucleus. It is involved in inflammatory responses, cellular proliferation, and differentiation in target tissues. Mutations in this gene are associated with generalized glucocorticoid resistance. Alternative splicing of this gene results in transcript variants encoding either the same or different isoforms. Additional isoforms resulting from the use of alternate in-frame translation initiation sites have also been described, and shown to be functional, displaying diverse cytoplasm-to-nucleus trafficking patterns and distinct transcriptional activities (PMID:15866175). [provided by RefSeq, Feb 2011] (NCBI Entrez Gene Database, 2908)

Set type: biological term
Association: gene-biological term associations from literature-supported statements describing functions of genes
Measurement: association by literature curation

Genes (18):
ABCB1, ABCC2, ADAMTS1, COMT, CRABP1, CRHR1, CXCL8, DAB2, FKBP5, GPX3, HSD11B1, IL6, NAMPT, NR3C1, NR3C2, PTGS2, SOD2, TNF
